# Small Pancreas MP:0004247

Organism: Mus musculus
Source: Enrichr library MGI Mammalian Phenotype Level 4 2024
Set type: genes associated with a phenotype
Resource: http://www.informatics.jax.org/

Genes (19):
MORC2, Ift88, Uox, Cpa1, Tk1, Pdx1, Egfr, Pdpk1, Fgf10, Tmed6, Rfx6, Hlx, Fgfr2, Plvap, Tle3, Arl3, Prox1, Cftr, Fbxl20
